# synchronous

Organism: Homo sapiens
Source: Harmonizome dataset GeneRIF Biological Term Annotations
Set type: biological term
Association: gene-biological term associations from literature-supported statements describing functions of genes
Measurement: association by literature curation

Genes (42):
STAR, CRP, EDN1, MMP3, GSTT1, TYMP, MIR372, CXCL8, MLH1, IL1RN, NTS, MTHFR, NR5A1, GSTM1, EGFR, MET, CCL20, CCR6, TP53, APOE, SDHC, CSAG2, MMP9, SST, MUTYH,
PIK3CA, BRAF, TYMS, PTEN, FASLG, NR4A2, ESR2, GNAS, CLDN3, IL1B, CLDN4, HGF, KRAS, NEWENTRY, GSTP1, ERCC1, MME
